Organism: Homo sapiens
Source: miEAA, NPInter mature

microRNAs (4):
hsa-miR-409-5p, hsa-miR-9-5p, hsa-miR-326, hsa-miR-330-3p

microRNA set: NONHSAG052012
